Regulator (lncRNA or gene): C3orf85 (chromosome 3 open reading frame 85)
Species: Homo sapiens
Database: LncTarD

Negatively regulated targets (1):
- ACLY (ATP citrate lyase): Gastric cancer, prognosis;cell proliferation(-);cell migration(-);cell invasion(-);tumorigenesis(-); PMID 30716442
